Transcription factor: ZNF526 (zinc finger protein 526)
Species: Homo sapiens
Database: ChEA3 tissue library, muscle
Content: genes co-expressed with the factor in samples of this tissue

Co-expressed genes (300):
SLC35E1, LETM1, SLC35E4, MOCS3, KLHL26, ADRM1, AP5S1, PELI3, TRAPPC12, RNF135, ZNF341, DHX16, SLC35F6, CCDC127, PTRH1, IMP3, ZNF343, TMEM250, CARS2, APBA3, TRAPPC5, NQO2, UBOX5, ASB6, SPRN,
TICAM1, WDR55, SLX4, DDX19A, DTX2, MORC2, RPTOR, ZNF771, DNAJB12, IMP4, RIN1, TNIP2, TXNDC11, FBXL18, GNA11, ANKMY1, SCYL1, SRARP, FAH, MID1IP1, SLC35E2A, ATG7, PPP1R37, TBL3, ARMC5,
ZNF584, GPAT4, DPP9, TRIM41, MIER2, RPUSD2, TANGO2, CENPB, CTU2, ZFAT, ZBTB45, PRICKLE3, TSSC4, CINP, METTL22, SMIM12, BANP, FBXO31, UFSP1, VRK3, GNB1L, TNFRSF10A, ZNF133, OAZ3, NR1H2,
AC010091.1, TBC1D22A, MPST, ZNF213, SLC27A1, HTATSF1P2, CNIH3, AP5B1, MYBBP1A, PSCA, KDM8, MAD1L1, PSMD2, KNOP1, NF2, IGHMBP2, PRR34, ACSF3, ASCC2, DHODH, URGCP, PNPLA6, BOP1, TECTB, AGPAT3,
ZFYVE28, CYP2F1, ANKRD27, SRPRA, PUS1, ZNF142, SLC22A4, VPS4A, TMEM268, SURF6, EIF3B, RCC1L, ACP7, ZNF79, AARSD1, IQSEC2, FBXW10, NIM1K, STEAP3, PSMG4, GPATCH3, MTHFSD, VPS51, ZNF839, ZNF71,
ABCF3, CNDP1, ZNF560, CCNQ, PDP2, ST3GAL2, LDLRAP1, HPS6, ZFP64, CC2D1B, SLC9A7, TMEM184A, CACTIN, SCFD2, NUDT22, TYW2, SLC61A1, MON1A, TRIM39, ZNF835, DRG2, NOL6, TANGO6, MAP1S, CHST12,
EVA1C, NMT1, NPLOC4, DRC4, PLEKHM2, PTCD1, DNMBP, YJU2, GPN2, MED18, INSL6, HGH1, TOLLIP, SPRYD3, ALG3, KRT18P59, ZFP41, CTSC, ZC3H18, MAP3K11, NACC2, ORAI2, MAP2K3, TMEM132B, IPPK,
CHMP6, DFFB, ELL, TAS1R3, HECTD3, ZNF215, SFXN5, HSD17B1, RP11-291L22.9, WDR24, PNPO, FBXW5, LAT, OPA3, RP11-452D12.1, NAGPA, STPG4, FAM86DP, RELT, ZNF574, CEP104, VPS18, CLPB, CARD14, MTG2,
DOHH, CRACR2A, DHX38, DCAF1, ELOA, HRAS, AMFR, HEPHL1, AC007040.11, ABCF1, MTFMT, CAMTA2, NOP14, AP4B1, UNKL, RP11-597G23.1, POP7, TNIP1, RASGRF2, ETFB, DHX37, ZBED1, EPN1, RP11-515E23.1, KIAA2013,
SLC25A45, KICS2, RNF166, NUDCD3, DET1, ZSCAN22, FLYWCH1, MAGIX, DMGDH, TECPR2, STIMATE, ZNF778, TMEM154, TIRAP, ZSWIM9, SEC14L3, PLEC, ZDHHC24, FREM3, BX004987.1, CLN8, FLII, EARS2, TRIM3, BORCS6,
TXNRD2, RAB5CP1, PABPC1P2, GRB10, SELENOO, IFT38, ZNF747, RP1, TPM3P7, TTL, PRDM15, PEX16, TWF2, ZBTB3, AP1M1, QRICH2, FUT1, PARVB, KEAP1, PRPF6, WDR81, ANKRD20A5P, TMEM62, TPST2, TXNL4A,
GALK2, GRAPL, BRPF1, RRP1, RHBDF2, P2RY8, KCTD21, RP11-152F13.10, EMG1, FOXK2, TGM4, RP11-100G15.12, MRPL37, EXOC3, MYORG, NPRL3, TRIM32, FUT8, GOLGA3, HAO1, HEATR3, TSKU, NPAS2, MTO1, SLC38A7
